# TG(22:2(13Z,16Z)/22:1(13Z)/22:5(7Z,10Z,13Z,16Z,19Z))

Organism: Homo sapiens
Source: Harmonizome dataset HMDB Metabolites of Enzymes
Set type: metabolite
Association: protein-metabolite associations by manual literature curation
Measurement: association by literature curation

Genes (34):
APOA1, APOA4, APOA5, APOB, APOC3, APOE, CD36, CEL, CES1, CETP, CPT1A, CPT1B, CPT2, DGAT1, DGAT2, LIPA, LIPC, LIPE, LIPF, LIPG, LPL, MGLL, MOGAT1, MOGAT2, MOGAT3,
MTTP, P4HB, PLB1, PNLIP, PNLIPRP1, PNLIPRP2, PNPLA3, PNPLA4, SLC27A1

Link: http://www.hmdb.ca/metabolites/HMDB54478
